TTC29
Homo sapiens, Enrichr library BioPlex 2017

Set type: proteins that physically interact with the named protein or belong to its complex
Resource: http://bioplex.hms.harvard.edu/

Genes (10):
CDK18 DHX16 EIF5B FBXW8 IKBIP LSG1 OBSL1 PPIL4 SUPT6H TAF8
